# GOBP_CYTOKINE_PRODUCTION_INVOLVED_IN_IMMUNE_RESPONSE

Organism: Homo sapiens
Source: MSigDB 2026.2.Hs, GO biological process

cytokine production involved in immune response

Members (97):
TNFRSF1B, TNF, SIRT1, CD55, KIR2DL4, BST2, IL10, XCL1, TRAF6, LAPTM5, IFNA2, IRF5, TRIM6, SEMA7A, IL1B, CD81, SCIMP, TRIL, CD74, FFAR2, ARG1, TGFB2, NR4A3, TRPM4, CD226,
HLA-A, SLAMF1, SPHK2, SECTM1, MAVS, B2M, F2RL1, JAK3, KIT, SLC7A5, MIF, PRKCZ, FFAR3, PLCG2, LILRB4, RSAD2, BTLA, IL6, CUEDC2, CLC, IL18, TICAM1, CLNK, DDX21, HK1,
IFNB1, TGFB3, APOA1, WNT5A, SMAD7, INAVA, NOD2, CLEC7A, PKP3, CD160, RTN4, HLA-G, RAET1G, RIGI, NLRP3, APOA2, ARID5A, MIR302A, TRAF2, CALHM6, HFE, DDX1, NMU, HLA-F, LILRB1,
MAP3K7, MALT1, HLA-E, FZD5, FOXP3, TBX21, IL18R1, IL1R1, HTR2A, CCR2, TGFB1, TNFSF4, BTK, BCL10, TNFRSF14, LACC1, DHX36, CD7, DENND1B, IRAK3, IL4, DEFB131A

Exact source: GO:0002367
